Organism: Homo sapiens
Source: Enrichr library GeDiPNet 2023
Set type: genes associated with a disease
Resource: http://gedipnet.bicnirrh.res.in/

Genes (11):
CBX2, DHH, DMRT1, GATA4, MAP3K1, NR0B1, NR5A1, SOX9, SRY, TSPYL1, WT1

Gene set: Testicular Dysgenesis
